# positive regulation of mitotic chromosome condensation

Organism: Candidozyma auris
Source: Gene Ontology annotations
Aspect: biological process
Evidence codes: IEA electronic annotation

Any process that activates or increases the frequency, rate or extent of mitotic chromosome condensation.

Genes annotated directly (2):
- B9J08_002497: acts upstream of or within, IEA
- B9J08_001348: acts upstream of or within, IEA

Identifier: GO:1903380
Synonyms: up regulation of mitotic chromosome condensation; up-regulation of mitotic chromosome condensation; upregulation of mitotic chromosome condensation
Parent terms: is a positive regulation of cell cycle process; is a regulation of mitotic chromosome condensation; is a positive regulation of chromosome condensation
Regulates: positively regulates mitotic chromosome condensation
